Organism: Homo sapiens
Source: miEAA, miRPathDB GO Biological process mature

microRNAs (6):
- hsa-miR-140-5p
- hsa-miR-153-3p
- hsa-miR-199a-5p
- hsa-miR-203a-3p
- hsa-miR-206
- hsa-miR-6740-5p

microRNA set: positive regulation of branching involved in ureteric bud morphogenesis
